Organism: Candida tropicalis MYA-3404
Source: Gene Ontology annotations
Aspect: biological process
Evidence codes: IEA electronic annotation

Genes annotated directly: acts upstream of or within, IEA (6):
PDE2, CTRG_02372, CTRG_04669, CTRG_05626, SLD1, CTRG_01535

Further genes annotated to more specific terms (1):
- ERG6 (sterol 24-C-methyltransferase)

GO term: plasma membrane organization
A process that is carried out at the cellular level which results in the assembly, arrangement of constituent parts, or disassembly of the plasma membrane.
Identifier: GO:0007009
Synonyms: plasma membrane organisation
Parent terms: is a membrane organization; part of endomembrane system organization
Child terms with annotated genes: plasma membrane raft localization (1)
